GO Biological Process 2026
Organism: Homo sapiens
Source: Enrichr
Each entry lists genes annotated to a Gene Ontology biological process.

Positive Regulation of Vascular Associated Smooth Muscle Cell Apoptotic Process (GO:1905461): E2F3, MFN2, PDCD4, PPARG, SOD2
Positive Regulation of Vascular Associated Smooth Muscle Cell Differentiation (GO:1905065): CTH, EFEMP2, ENG, GPER1, KIT, SOD2
Positive Regulation of Vascular Wound Healing (GO:0035470): FOXC2, HTN1, SMOC2, VEGFB, XBP1
Positive Regulation of Vitamin D Receptor Signaling Pathway (GO:0070564): CYP27B1, MN1, RXRA, SNW1, VDR
Positive Regulation of Neuroepithelial Cell Differentiation (GO:1902913): BMP2, BMP4, IPO7, LEF1, RPTOR, SERPINE1
Positive Regulation of Wound Healing, Spreading of Epidermal Cells (GO:1903691): FERMT1, FERMT2, HTN1, MTOR, RREB1
Positive Thymic T Cell Selection (GO:0045059): CD3D, CD3E, CD3G, NFATC3, SHH, ZAP70
Kidney Morphogenesis (GO:0060993): LRRK2, NPHP3, PPP3CA, PRKX, SOX4, WNT7B
Adenylate Cyclase-Inhibiting G Protein-Coupled Acetylcholine Receptor Signaling Pathway (GO:0007197): CHRM1, CHRM2, CHRM3, CHRM4, CHRM5, HRH3, HRH4, OPRM1
Glucose Import in Response to Insulin Stimulus (GO:0044381): SLC27A1, SLC27A4, SLC2A4, TRARG1, ZDHHC7
Postsynapse Assembly (GO:0099068): LRP4, NLGN1, NLGN2, NLGN3, NRXN1, NRXN2, WNT5A, WNT7A
Postsynaptic Density Assembly (GO:0097107): NLGN2, NRXN1, NRXN2, NRXN3, PTEN, RELN, SHANK3, ZDHHC12
Postsynaptic Density Protein 95 Clustering (GO:0097119): LRRC4, NLGN1, NLGN2, NRXN1, NRXN2, RELN
Postsynaptic Endocytosis (GO:0140239): AP2A1, AP2A2, AP2B1, AP2M1, AP2S1
Postsynaptic Membrane Assembly (GO:0097104): LRP4, NLGN1, NLGN2, NLGN3, NRXN1, NRXN2
Postsynaptic Neurotransmitter Receptor Internalization (GO:0098884): AP2A1, AP2A2, AP2B1, AP2M1, AP2S1
Regulation of Membrane Tubulation (GO:1903525): ASAP1, ATP10A, DNM2, SH3GLB1, WASL
Pre-mRNA Catabolic Process (GO:1990261): DDX6, EIF4E2, GIGYF1, GIGYF2, ZNF598, ZPR1
Prepulse Inhibition (GO:0060134): CTNNA2, DRD2, DRD3, GRID2, PTEN
Presynaptic Active Zone Organization (GO:1990709): BSN, CAST, ERC1, ERC2, PCDH17, PCLO
Primary Alcohol Biosynthetic Process (GO:0034309): CACNA1H, CYP11B1, CYP11B2, CYP17A1, CYP21A2, PARK7
Lipid Transport Across Blood-Brain Barrier (GO:1990379): CD36, FABP5, MFSD2A, SLC27A1, SLC27A4
Proline Transmembrane Transport (GO:0035524): SLC36A1, SLC36A2, SLC36A3, SLC6A20, SLC7A8
Pronephros Development (GO:0048793): CEP290, HNF1B, OSR1, OSR2, PAX2, PAX8, SEC61A1
Propionyl-CoA Metabolic Process (GO:1902858): ACAT1, MMUT, NUDT19, NUDT7, NUDT8
Purine Nucleotide Salvage (GO:0032261): ADA, NAPRT, NMNAT1, NMNAT2, NMNAT3, PNP, SLC22A13
Protein K69-linked Ufmylation (GO:1990592): DDRGK1, UBA5, UFC1, UFL1, UFM1
Protein O-linked Glycosylation via Fucose (GO:0036066): B3GLCT, FUT1, FUT2, FUT6, POFUT1, POFUT2
Negative Regulation of G0 to G1 Transition (GO:0070317): CHEK1, DAB2IP, DUX4, FOXO4, HLA-G
Regulation of Histamine Secretion by Mast Cell (GO:1903593): PLA2G3, SNX4, SNX6, VAMP2, VAMP3, VAMP7, VAMP8
Smooth Muscle Cell Migration (GO:0014909): AAMP, CCN3, DDR1, ITGB3, PARVA, PDGFRB, PLAT
Toxin Metabolic Process (GO:0009404): ARL1, AS3MT, CYP1A1, CYP1A2, CYP1B1, FMO1, FMO2, HEMK2
Protein de-ADP-ribosylation (GO:0051725): ADPRH, ADPRS, MACROD1, MACROD2, OARD1
Protein Delipidation (GO:0051697): ATG4A, ATG4B, ATG4C, ATG4D, SIRT6
Protein Depalmitoylation (GO:0002084): ABHD10, ABHD17A, ABHD17B, ABHD17C, LYPLA1, PPT1
Regulation of Myoblast Proliferation (GO:2000291): KLHL41, MEGF10, MSTN, SOX15, ZNF609
Protein Deubiquitination Involved in Ubiquitin-Dependent Protein Catabolic Process (GO:0071947): OTUD7A, OTUD7B, TNFAIP3, USP17L24, USP28, USP9X, ZRANB1
Protein Geranylgeranylation (GO:0018344): CHM, CHML, FNTA, PGGT1B, RABGGTA, RABGGTB
Positive Regulation of Striated Muscle Contraction (GO:0045989): ADRA1A, ATP2A1, CHGA, GSTO1, KCNQ1, NPPA, RGS2
Antibody-dependent Cellular Cytotoxicity (GO:0001788): FCGR1A, FCGR2A, FCGR2B, FCGR2C, FCGR3A, FCGR3B
